Relations of Homo sapiens TTLL11 in MSigDB transcription factor motif sets, through Pathway Commons

TTLL11 has its expression controlled by ARNT; ESR1; MEIS1; MYC; YY1.